Stenella longirostris: curated Gene Ontology annotations
Source: UniProt-GOA
Evidence codes: ISS sequence or structural similarity

mitochondrial inner membrane (cellular component, GO:0005743)
- MT-CYB (Cytochrome b): located in, ISS
